Organism: Homo sapiens
Source: Rat Genome Database disease ontology annotations
Evidence codes: EXP inferred from experiment; IAGP association of genotype and phenotype; ISS sequence or structural similarity

Genes annotated directly (1):
- JUP (junction plakoglobin): EXP from CTD; IAGP from ClinVar; IAGP from OMIM; 21 more

Disease: arrhythmogenic right ventricular dysplasia 12
An arrhythmogenic right ventricular dysplasia that has material basis in heterozygous mutation in the gene encoding junction plakoglobin (JUP) on chromosome 17q21.
Identifier: DOID:0110083
Synonyms: arrhythmogenic right ventricular cardiomyopathy 12; ARVC12; ARVD12; familial arrhythmogenic right ventricular dysplasia 12
Parent terms: is a arrhythmogenic right ventricular cardiomyopathy; is a autosomal dominant disease
